Organism: Homo sapiens
Source: miEAA, miRTarBase mature

microRNAs (8):
hsa-miR-3529-3p, hsa-miR-4691-5p, hsa-miR-4773, hsa-miR-516a-3p, hsa-miR-516b-3p, hsa-miR-6749-3p, hsa-miR-6792-3p, hsa-miR-7162-5p

microRNA set: GORASP1
